Organism: Homo sapiens
Source: Human Phenotype Ontology gene annotations

Genes with this phenotype in their diseases (3):
- ABCB7 (ATP binding cassette subfamily B member 7): X-linked sideroblastic anemia with ataxia (OMIM:301310, 1/1)
- HBB (hemoglobin subunit beta): sickle cell disease (OMIM:603903)
- KLF1 (KLF transcription factor 1): congenital dyserythropoietic anemia type IVb (OMIM:620969, 1/2)

Phenotype: Target cells
Target cells (codocytes) have a centrally located disk of hemoglobin surrounded by an area of pallor with an outer rim of hemoglobin adjacent to the cell membrane giving the cell the appearance of a target.
Identifier: HP:0034280
Synonyms: Codocytes
Parent terms: is a Poikilocytosis
